# PMC8247203-12894 2021 856 MOESM1 ESM.docx-0-Up-regulated Genes Good Prognosis HR 1 Quadratic Down Genes 2

Organism: Homo sapiens
Source: Enrichr library Rummagene signatures
Set type: gene sets mined from supplementary tables of open-access papers
Resource: https://rummagene.com/

Labelled up (16):
- EGR1 (early growth response 1)
- GADD45B (growth arrest and DNA damage inducible beta)
- LXN (latexin)
- SLC14A1 (solute carrier family 14 member 1 (Kidd blood group))
- CCN1 (cellular communication network factor 1)
- FOSB (FosB proto-oncogene, AP-1 transcription factor subunit)
- THSD4 (thrombospondin type 1 domain containing 4)
- RHOB (ras homolog family member B)
- BTG2 (BTG anti-proliferation factor 2)
- CPA6 (carboxypeptidase A6)
- FOS (Fos proto-oncogene, AP-1 transcription factor subunit)
- CSRNP1 (cysteine and serine rich nuclear protein 1)
- CYP4X1 (cytochrome P450 family 4 subfamily X member 1)
- EGR2 (early growth response 2)
- FOSL2 (FOS like 2, AP-1 transcription factor subunit)
- TGM4 (transglutaminase 4)

Study: PMC8247203
